specification of axis polarity
Sus scrofa, Gene Ontology annotations

The pattern specification process in which the polarity of a body or organ axis is established and maintained.

Identifier: GO:0065001
Parent terms: is a pattern specification process; part of axis specification
Child terms with annotated genes: polarity specification of anterior/posterior axis (1)
Aspect: biological process
Evidence codes: IEA electronic annotation

Genes annotated directly (1):
- A0A8W4FHE4: involved in, IEA

Further genes annotated to more specific terms (1):
- SHH (sonic hedgehog signaling molecule)
